Organism: Homo sapiens
Source: miEAA, miRTarBase mature

microRNAs (53):
hsa-miR-130a-3p hsa-miR-4755-3p hsa-miR-499a-3p hsa-miR-6843-3p hsa-miR-16-1-3p hsa-miR-2467-3p hsa-miR-4753-3p hsa-miR-372-5p hsa-miR-4295 hsa-miR-1200 hsa-miR-373-5p hsa-miR-499b-3p hsa-miR-1244 hsa-miR-378a-5p hsa-miR-301b-3p hsa-miR-3663-5p hsa-miR-3666 hsa-miR-4659a-3p hsa-miR-4781-3p hsa-miR-130b-3p hsa-miR-4701-5p hsa-miR-130b-5p hsa-miR-411-5p hsa-miR-7705 hsa-miR-301a-3p
hsa-miR-371a-5p hsa-miR-4641 hsa-miR-6131 hsa-miR-4435 hsa-miR-155-5p hsa-miR-569 hsa-miR-942-5p hsa-miR-4424 hsa-miR-3678-3p hsa-miR-616-5p hsa-miR-6848-3p hsa-miR-371b-5p hsa-miR-4473 hsa-miR-454-3p hsa-miR-3124-3p hsa-miR-423-3p hsa-miR-5579-3p hsa-miR-6809-3p hsa-miR-197-3p hsa-miR-4671-3p hsa-miR-21-5p hsa-miR-588 hsa-miR-548s hsa-miR-4659b-3p hsa-miR-590-5p
hsa-miR-4716-5p hsa-miR-627-3p hsa-miR-3187-3p

microRNA set: UQCRB
